Gene list: GOBP_NEGATIVE_REGULATION_OF_REACTIVE_OXYGEN_SPECIES_METABOLIC_PROCESS
Species: Homo sapiens
Database: MSigDB 2026.2.Hs, GO biological process
Description: negative regulation of reactive oxygen species metabolic process
Exact source: GO:2000378

Members (42):
MT3, INS, ADCY10, MYCN, TFAP2A, SLC18A2, SIRT2, HP, PAX2, PARK7, ABCB7, MIR21, VDAC1, PINK1, G6PD, HIF1A, TRAP1, MMP3, SIRT5, PRKN, MPV17L, STAT3, MAP3K7, ABCD1, HDAC6,
NDUFC2, ABCD2, CFLAR, CA3, RHOA, SIRT3, FYN, MIR590, COXFA4L2, PAGE4, MIR181A2, MIR675, CRYAB, PPARA, PON3, BRCA1, PLIN5
